Endothelial Stem Cell Blood Vessel Human
Homo sapiens, Enrichr library CellMarker 2024

Set type: marker genes of a cell type
Resource: http://bio-bigdata.hrbmu.edu.cn/CellMarker/

Genes (16):
- MCAM (melanoma cell adhesion molecule)
- ITGB1 (integrin subunit beta 1)
- ICAM1 (intercellular adhesion molecule 1)
- PECAM1 (platelet and endothelial cell adhesion molecule 1)
- PTPRC (protein tyrosine phosphatase receptor type C)
- TNFRSF1B (TNF receptor superfamily member 1B)
- KIT (KIT proto-oncogene, receptor tyrosine kinase)
- ITGA5 (integrin subunit alpha 5)
- SELL (selectin L)
- CD34 (CD34 molecule)
- TNFRSF1A (TNF receptor superfamily member 1A)
- SELP (selectin P)
- VCAM1 (vascular cell adhesion molecule 1)
- CSF3R (colony stimulating factor 3 receptor)
- ITGA6 (integrin subunit alpha 6)
- ICAM2 (intercellular adhesion molecule 2)
